POU2AF1 (POU class 2 homeobox associating factor 1)
Homo sapiens, ChEA3 tissue library, colon

Content: genes co-expressed with the factor in samples of this tissue

Co-expressed genes (300):
IGLV1-40, IGLV1-44, PTPN7, MEI1, IGHV4-34, CYTIP, IGHV3-15, IGLV3-1, IGKV4-1, IGHV3-23, DERL3, SYVN1, IGHV3-74, IGHV3-11, IGHV5-51, IGLV2-8, IGHV1-46, CD180, IGHV3-43, IGLV6-57, PLPP5, IGHV3-49, IGHV3-30, IGLV3-21, CD200,
TXNDC15, IGLV3-19, IGLV4-69, ZBP1, IGHV3-66, IGLV3-25, IGKV2-24, IGHV1-24, EAF2, IGHV3-48, KCNA3, FKBP11, IGLV3-9, IGLV1-47, CD38, IGLV7-43, IGKV2D-28, IKZF3, BATF, FOXP3, CCR4, TNFRSF13B, IGHV3-7, TPST2, IGFLR1,
TRIM38, CD74, SH2D1A, PSMB9, IGHV3-13, GZMK, IGLV2-11, IGHV3-21, IGLV7-46, EBI3, IGKV3-11, MAGEH1, PHF11, BANK1, GGT5, IGKV3-7, CYTH1, IL12RB1, IL3RA, CTLA4, CXCL16, LAG3, C1orf162, CARD16, CD27,
CPNE5, SLAMF1, CASP8, POU2F2, IGHV1-69-2, SLFN13, TRABD, C1R, IGHV1-18, PML, CARINH, ABCC10, IGHV1-2, IFT20, LAIR1, IGLV1-36, IGHV3-73, C1QC, IGLV8-61, XXBAC-BPG246D15.9, LAX1, CD40, ZDHHC24, UBASH3A, BORCS8,
STARD5, IGHV3-33, TRAV2, RPS27L, IGKV2D-29, DNAJB9, KLHDC7B, SAMSN1, IFFO1, NSRP1, CEBPB, KMO, IFI35, COL23A1, TMEM138, IGHV4-31, CCN4, FASLG, IGLV5-45, CD28, FKBP2, IGHV3-72, C12orf43, CD209, SPRYD4,
TNFRSF13C, TMEM134, ISG20, SPOCK2, TRAV27, CCR10, PSMB8, USF1, CASP1, RP11-497H16.7, FOLR2, RNASE6, CLEC1A, ELL, IGLV3-10, HCST, ZBTB25, DTHD1, IGKV3-20, ST6GALNAC4, IGHV1-3, APBA3, SEC11C, IRF4, CSF2RA,
TAPBP, AC241585.1, LINS1, GRB2, TRAF1, IGHV6-1, CRELD2, TMED5, CCDC159, TMEM26, PPIL6, RP11-302M6.4, SLAMF7, GNG7, HGF, TICAM2, TPP1, UBE2L5, CYP7B1, COPE, ZNF706, SIDT1, IGHV4-28, DR1, IGKV1-39,
TRIM69, FERMT3, C19orf53, SAR1B, FCRL5, ETV7, EXOC3L2, CTSC, ACP5, CCL5, STX5, CXCL14, IL2RA, IRF9, MZB1, RBP5, ENTPD1, SP140, NPL, MLKL, AD000671.6, OLFML3, DFFB, STOML1, MS4A4A,
IGKV3D-20, ZNF606, SLC38A6, TTC14, PIN1, RNF144B, SLC29A3, SGSM3, P2RY6, LPXN, DENND2D, TXNDC11, PRR16, TAPBPL, COPS7B, SIRPG, CTSK, SCML4, IGF1, NGLY1, SNURF, CDK2AP2, SPCS1, CD84, TRAV26-1,
TRBV7-2, SMAP2, TIGIT, NFKBID, SBNO2, ECD, MANSC1, OST4, AC011513.3, IFITM1, TSPAN31, TNFRSF17, CYB561A3, RNF122, ABHD8, TSHR, DNAJC15, TRAV8-6, EMC4, TRAV19, MR1, F8A3, P2RY10, CCL17, AUP1,
NUPR1, CCL19, ARL11, IL16, PARP3, IGHV4-61, FDCSP, SGK3, CD79A, ZNF226, SPIB, VAMP5, NDUFA7, TRBV15, TMEM176B, UBE2L6, RP11-20I23.3, FCER1G, RP11-262H14.5, BRK1, COMMD7, COPS5, TNFRSF1A, CXCR3, DTNBP1,
SLC43A2, CYBA, NDUFV3, EMC3, CD52, DAD1, AIM2, LRRC24, UFM1, TMBIM4, IGHV3-53, BBS1, CHST12, ABCC11, TMEM175, PIM2, BIN3, IGHV4-59, MPLKIP, GMIP, MCEE, RP11-404P21.8, BLOC1S4, FXYD5, TCHP
